Organism: Homo sapiens
Source: Enrichr library Jensen COMPARTMENTS (part 3 of 3)
Set type: proteins located in a subcellular compartment
Resource: http://compartments.jensenlab.org/

Genes, continued:
RAB27A, RAB27B, RAB2A, RAB2B, RAB35, RAB3GAP1, RAB3GAP2, RAB5A, RAB6A, RAB7A, RAB9A, RABAC1, RAC1, RACGAP1, RACK1, RAET1E, RAET1G, RAET1L, RAMP1, RAMP2, RAMP3, RANGRF, RAP2B, RAPGEF2, RAPGEF6,
RAPSN, RARG, RARRES1, RASA1, RASA2, RASA3, RASA4, RASA4B, RASAL1, RASAL2, RASAL3, RASGRF2, RASGRP1, RASGRP2, RASGRP3, RBSN, RCE1, RDH10, RDH11, RDH12, RDH14, RDH16, RDH5, RDH8, RDX,
RECK, REEP1, REEP2, REEP3, REEP4, REEP5, REEP6, RELL1, RELL2, RELT, REPS1, RER1, RET, RETREG1, RETREG2, RETREG3, RETSAT, RFNG, RFT1, RFTN1, RFTN2, RGMA, RGMB, RGR, RGS1,
RGS11, RGS14, RGS16, RGS19, RGS2, RGS6, RGS7, RGS8, RGS9, RGS9BP, RGSL1, RHAG, RHBDD1, RHBDD2, RHBDD3, RHBDF1, RHBDF2, RHBDL1, RHBDL2, RHBDL3, RHBG, RHCE, RHCG, RHD, RHEB,
RHEX, RHO, RHOA, RHOG, RHOH, RHOQ, RHOT1, RHOT2, RIC1, RIC3, RIGI, RIMS1, RIMS2, RIMS4, RINT1, RIPK1, RIPOR2, RIT2, RMDN2, RMDN3, RNASEK, RNF103, RNF112, RNF121, RNF122,
RNF128, RNF13, RNF130, RNF133, RNF139, RNF144A, RNF144B, RNF145, RNF148, RNF149, RNF150, RNF152, RNF167, RNF170, RNF175, RNF180, RNF182, RNF183, RNF185, RNF186, RNF19A, RNF19B, RNF215, RNF217, RNF222,
RNF223, RNF24, RNF26, RNF31, RNF32-DT, RNF40, RNF43, RNF5, RNFT1, RNFT2, ROBO1, ROBO2, ROBO3, ROBO4, ROM1, ROMO1, ROR1, ROR2, ROS1, RP2, RP9, RPH3A, RPN1, RPN2, RPP38-DT,
RPRM, RPRML, RPS3, RRAGA, RRAGB, RRAGC, RRAGD, RRBP1, RRH, RRP12, RS1, RSAD2, RTBDN, RTCB, RTL1, RTN1, RTN2, RTN3, RTN4, RTN4R, RTN4RL1, RTN4RL2, RTP1, RTP2, RTP3,
RTP4, RTP5, RUSC1, RUSF1, RXFP1, RXFP2, RXFP3, RXFP4, RXYLT1, RYK, RYR1, RYR2, RYR3, S100A10, S100A6, S100G, S100P, S1PR1, S1PR2, S1PR3, S1PR4, S1PR5, SACM1L, SAMD8, SAMM50,
SAR1B, SARAF, SARM1, SAYSD1, SBF1, SC5D, SCAI, SCAMP2, SCAMP3, SCAMP4, SCAMP5, SCAP, SCARA3, SCARA5, SCARB1, SCARB2, SCARF1, SCARF2, SCD, SCD5, SCFD1, SCIMP, SCLT1, SCN10A, SCN11A,
SCN1A, SCN1B, SCN2A, SCN2B, SCN3A, SCN3B, SCN4A, SCN4B, SCN5A, SCN7A, SCN8A, SCN9A, SCNN1A, SCNN1B, SCNN1D, SCNN1G, SCRIB, SCTR, SCUBE1, SCYL1, SDC1, SDC2, SDC3, SDC4, SDCBP,
SDF2, SDF2L1, SDHA, SDHB, SDHC, SDHD, SDIM1, SDK1, SDK2, SDR16C5, SDR42E1, SEC11A, SEC11C, SEC13, SEC14L1, SEC14L2, SEC14L3, SEC14L4, SEC14L5, SEC14L6, SEC16A, SEC16B, SEC22A, SEC22C, SEC23A,
SEC23B, SEC24A, SEC24B, SEC24C, SEC24D, SEC31A, SEC31B, SEC61A1, SEC61A2, SEC61B, SEC61G, SEC62, SEC63, SECTM1, SEL1L, SEL1L2, SEL1L3, SELE, SELENOI, SELENOK, SELENON, SELENOS, SELL, SELP, SELPLG,
SEMA4A, SEMA4B, SEMA4C, SEMA4D, SEMA4F, SEMA4G, SEMA5A, SEMA5B, SEMA6A, SEMA6B, SEMA6C, SEMA6D, SEMA7A, SEPTIN2, SERAC1, SERINC1, SERINC2, SERINC3, SERINC4, SERINC5, SERP1, SERP2, SERPINA5, SERPINE2, SERPINH1,
SERTM1, SEZ6, SEZ6L, SEZ6L2, SFRP1, SFRP2, SFRP4, SFRP5, SFT2D1, SFT2D2, SFT2D3, SFTA3, SFTPA1, SFTPA2, SFTPB, SFTPC, SFTPD, SFXN1, SFXN2, SFXN3, SFXN4, SFXN5, SGCA, SGCB, SGCD,
SGCE, SGCG, SGCZ, SGIP1, SGK1, SGMS1, SGMS2, SGPL1, SGPP1, SGPP2, SH2D5, SH3BP4, SH3YL1, SHANK1, SHANK2, SHANK3, SHC1, SHC4, SHH, SHISA2, SHISA3, SHISA4, SHISA5, SHISA6, SHISA7,
SHISA8, SHISA9, SHISAL1, SHISAL2A, SHISAL2B, SHPK, SHROOM2, SHROOM3, SHROOM4, SI, SIDT1, SIDT2, SIGIRR, SIGLEC1, SIGLEC10, SIGLEC11, SIGLEC12, SIGLEC14, SIGLEC15, SIGLEC5, SIGLEC6, SIGLEC7, SIGLEC8, SIGLEC9, SIGLECL1,
SIGMAR1, SIPA1L1, SIPA1L3, SIRAL2, SIRPA, SIRPB1, SIRPB2, SIRPG, SIT1, SKAP1, SLAMF1, SLAMF6, SLAMF7, SLAMF8, SLAMF9, SLC10A1, SLC10A2, SLC10A3, SLC10A4, SLC10A5, SLC10A6, SLC10A7, SLC11A1, SLC11A2, SLC12A1,
SLC12A2, SLC12A3, SLC12A4, SLC12A5, SLC12A6, SLC12A7, SLC12A8, SLC12A9, SLC13A1, SLC13A2, SLC13A3, SLC13A4, SLC13A5, SLC14A1, SLC14A2, SLC15A1, SLC15A2, SLC15A3, SLC15A4, SLC15A5, SLC16A1, SLC16A10, SLC16A11, SLC16A12, SLC16A13,
SLC16A14, SLC16A2, SLC16A3, SLC16A4, SLC16A5, SLC16A6, SLC16A7, SLC16A8, SLC16A9, SLC17A1, SLC17A2, SLC17A3, SLC17A4, SLC17A5, SLC17A6, SLC17A7, SLC17A8, SLC17A9, SLC18A1, SLC18A2, SLC18A3, SLC18B1, SLC19A1, SLC19A2, SLC19A3,
SLC19A4P, SLC1A1, SLC1A2, SLC1A3, SLC1A4, SLC1A5, SLC1A6, SLC1A7, SLC20A1, SLC20A2, SLC22A1, SLC22A10, SLC22A11, SLC22A12, SLC22A13, SLC22A14, SLC22A15, SLC22A16, SLC22A17, SLC22A2, SLC22A23, SLC22A24, SLC22A25, SLC22A3, SLC22A4,
SLC22A5, SLC22A6, SLC22A7, SLC22A8, SLC22A9, SLC23A1, SLC23A2, SLC23A3, SLC24A1, SLC24A2, SLC24A3, SLC24A4, SLC24A5, SLC25A1, SLC25A10, SLC25A11, SLC25A12, SLC25A13, SLC25A14, SLC25A15, SLC25A16, SLC25A17, SLC25A18, SLC25A19, SLC25A2,
SLC25A20, SLC25A21, SLC25A22, SLC25A23, SLC25A24, SLC25A25, SLC25A26, SLC25A27, SLC25A28, SLC25A29, SLC25A3, SLC25A30, SLC25A31, SLC25A32, SLC25A33, SLC25A34, SLC25A35, SLC25A36, SLC25A37, SLC25A38, SLC25A39, SLC25A4, SLC25A40, SLC25A41, SLC25A42,
SLC25A43, SLC25A44, SLC25A45, SLC25A46, SLC25A47, SLC25A48, SLC25A5, SLC25A51, SLC25A52, SLC25A53, SLC25A6, SLC26A1, SLC26A10P, SLC26A11, SLC26A2, SLC26A3, SLC26A4, SLC26A5, SLC26A6, SLC26A7, SLC26A8, SLC26A9, SLC27A1, SLC27A2, SLC27A3,
SLC27A4, SLC27A5, SLC27A6, SLC28A1, SLC28A2, SLC28A3, SLC29A1, SLC29A2, SLC29A3, SLC29A4, SLC2A1, SLC2A10, SLC2A11, SLC2A12, SLC2A13, SLC2A14, SLC2A2, SLC2A3, SLC2A4, SLC2A5, SLC2A6, SLC2A7, SLC2A8, SLC2A9, SLC30A1,
SLC30A10, SLC30A2, SLC30A3, SLC30A4, SLC30A5, SLC30A6, SLC30A7, SLC30A8, SLC30A9, SLC31A1, SLC31A2, SLC32A1, SLC33A1, SLC33A2, SLC34A1, SLC34A2, SLC34A3, SLC35A1, SLC35A2, SLC35A3, SLC35A4, SLC35A5, SLC35B1, SLC35B2, SLC35B3,
SLC35B4, SLC35C1, SLC35D1, SLC35D2, SLC35D3, SLC35D4, SLC35E1, SLC35E2A, SLC35E2B, SLC35E3, SLC35E4, SLC35F1, SLC35F2, SLC35F3, SLC35F4, SLC35F5, SLC35F6, SLC35G1, SLC35G2, SLC35G3, SLC35G5, SLC35G6, SLC35H1, SLC36A1, SLC36A2,
SLC36A3, SLC36A4, SLC37A1, SLC37A2, SLC37A3, SLC38A1, SLC38A10, SLC38A11, SLC38A12, SLC38A2, SLC38A4, SLC38A5, SLC38A6, SLC38A7, SLC38A8, SLC38A9, SLC39A1, SLC39A10, SLC39A11, SLC39A12, SLC39A13, SLC39A14, SLC39A2, SLC39A3, SLC39A4,
SLC39A5, SLC39A6, SLC39A7, SLC39A8, SLC39A9, SLC3A1, SLC3A2, SLC40A1, SLC41A1, SLC41A2, SLC41A3, SLC43A1, SLC43A2, SLC43A3, SLC44A1, SLC44A2, SLC44A3, SLC44A4, SLC44A5, SLC45A1, SLC45A2, SLC45A3, SLC45A4, SLC46A1, SLC46A2,
SLC46A3, SLC47A1, SLC47A2, SLC48A1, SLC49A3, SLC49A4, SLC4A1, SLC4A10, SLC4A11, SLC4A2, SLC4A3, SLC4A4, SLC4A5, SLC4A7, SLC4A8, SLC4A9, SLC50A1, SLC51A, SLC51B, SLC52A1, SLC52A2, SLC52A3, SLC5A1, SLC5A10, SLC5A11,
SLC5A12, SLC5A2, SLC5A3, SLC5A4, SLC5A5, SLC5A6, SLC5A7, SLC5A8, SLC5A9, SLC60A1, SLC60A2, SLC61A1, SLC66A1, SLC66A1LP, SLC66A2, SLC66A3, SLC67A1, SLC67A2, SLC68A1, SLC6A1, SLC6A11, SLC6A12, SLC6A13, SLC6A14, SLC6A15,
SLC6A16, SLC6A17, SLC6A18, SLC6A19, SLC6A2, SLC6A20, SLC6A3, SLC6A4, SLC6A5, SLC6A6, SLC6A7, SLC6A8, SLC6A9, SLC71A1, SLC71A2, SLC71A3P, SLC75A1, SLC7A1, SLC7A10, SLC7A11, SLC7A13, SLC7A14, SLC7A2, SLC7A3, SLC7A4,
SLC7A5, SLC7A6, SLC7A7, SLC7A8, SLC7A9, SLC8A1, SLC8A2, SLC8A3, SLC8B1, SLC9A1, SLC9A2, SLC9A3, SLC9A4, SLC9A5, SLC9A6, SLC9A7, SLC9A8, SLC9A9, SLC9B1, SLC9B1P1, SLC9B2, SLC9C1, SLC9C2, SLC9D1, SLCO1A2,
SLCO1B1, SLCO1B3, SLCO1B7, SLCO1C1, SLCO2A1, SLCO2B1, SLCO3A1, SLCO4A1, SLCO4C1, SLCO5A1, SLCO6A1, SLFN12L, SLITRK1, SLITRK2, SLITRK3, SLITRK4, SLITRK5, SLITRK6, SLMAP, SLN, SMAD1, SMAD5, SMAGP, SMCO1, SMCO2,
SMCO3, SMCO4, SMDT1, SMIM1, SMIM10, SMIM11, SMIM11P1, SMIM12, SMIM13, SMIM14, SMIM15, SMIM19, SMIM2, SMIM20, SMIM21, SMIM23, SMIM24, SMIM3, SMIM5, SMIM7, SMIM8, SMIM9, SMO, SMPD2, SMPD4,
SMPDL3B, SMURF2, SNAP23, SNAP25, SNAP29, SNAP47, SNAP91, SNCA, SNCAIP, SNF8, SNHG28, SNN, SNORC, SNPH, SNTA1, SNTB1, SNTB2, SNTG1, SNTG2, SNX1, SNX10, SNX11, SNX12, SNX14, SNX16,
SNX18, SNX2, SNX27, SNX3, SNX30, SNX32, SNX33, SNX4, SNX5, SNX6, SNX7, SNX8, SNX9, SOAT1, SOAT2, SOCS6, SORBS1, SORBS2, SORCS1, SORCS2, SORCS3, SORL1, SORT1, SOX10, SPA17,
SPACA1, SPACA3, SPACA4, SPAG4, SPAG9, SPAM1, SPAST, SPATA13, SPATA25, SPATA31A1, SPATA31A3, SPATA31A5, SPATA31A6, SPATA31A7, SPATA31D1, SPATA31E1, SPATA31F1, SPATA31F3, SPATA31J1, SPATA9, SPCS1, SPCS2, SPCS3, SPEM1, SPEM2,
SPG7, SPINK5, SPINT2, SPN, SPNS1, SPNS2, SPNS3, SPPL2A, SPPL2C, SPPL3, SPRED1, SPRN, SPRY2, SPRY4, SPTA1, SPTB, SPTBN1, SPTBN2, SPTBN5, SPTLC1, SPTLC2, SPTLC3, SPTSSA, SPTSSB, SQLE,
SRC, SRCIN1, SRD5A1, SRD5A3, SREBF1, SREBF2, SRGAP2, SRI, SRMS, SRP9, SRPRA, SRPRB, SRPX2, SSMEM1, SSPN, SSR1, SSR2, SSR3, SSR4, SSTR1, SSTR2, SSTR3, SSTR4, SSTR5, ST14,
ST3GAL1, ST3GAL2, ST3GAL3, ST3GAL4, ST3GAL5, ST3GAL6, ST6GAL1, ST6GAL2, ST6GALNAC1, ST6GALNAC2, ST6GALNAC3, ST6GALNAC4, ST6GALNAC5, ST6GALNAC6, ST7, ST7L, ST8SIA1, ST8SIA2, ST8SIA3, ST8SIA4, ST8SIA5, ST8SIA6, STAB1, STAB2, STAC,
STAR, STARD3, STARD3NL, STAT6, STBD1, STC1, STEAP1, STEAP1B, STEAP2, STEAP3, STEAP4, STIM1, STIM2, STIMATE, STING1, STK26, STK39, STMP1, STOM, STOML1, STOML2, STOML3, STRA6, STRN, STS,
STT3A, STT3B, STUM, STX10, STX11, STX12, STX16, STX17, STX18, STX19, STX1A, STX1B, STX2, STX3, STX4, STX5, STX6, STX7, STX8, STXBP2, STXBP3, STXBP5, STXBP5L, STXBP6, STYK1,
SUCNR1, SUCO, SULF1, SUN1, SUN2, SUN3, SUN5, SURF1, SURF4, SUSD1, SUSD2, SUSD3, SUSD4, SUSD5, SUSD6, SV2A, SV2B, SV2C, SVIP, SVOP, SVOPL, SYBU, SYK, SYNDIG1, SYNDIG1L,
SYNE1, SYNE2, SYNE3, SYNE4, SYNGAP1, SYNGR1, SYNGR2, SYNGR3, SYNGR4, SYNJ1, SYNJ2, SYNJ2BP, SYNPO, SYNPR, SYNRG, SYP, SYPL1, SYPL2, SYS1, SYT1, SYT10, SYT11, SYT12, SYT13, SYT14,
SYT15, SYT2, SYT3, SYT4, SYT5, SYT6, SYT7, SYT8, SYT9, SYTL1, SYTL2, SYTL3, SYTL4, SYVN1, TAAR1, TAAR2, TAAR5, TAAR6, TAAR8, TACR1, TACR2, TACR3, TACSTD2, TAFA5, TAFAZZIN,
TAMALIN, TAMM41, TANC1, TANGO6, TAOK2, TAP1, TAP2, TAPBP, TAPBPL, TAPT1, TARM1, TAS1R1, TAS1R2, TAS1R3, TAS2R1, TAS2R10, TAS2R13, TAS2R14, TAS2R16, TAS2R19, TAS2R20, TAS2R3, TAS2R30, TAS2R31, TAS2R38,
TAS2R39, TAS2R4, TAS2R40, TAS2R41, TAS2R42, TAS2R43, TAS2R46, TAS2R5, TAS2R50, TAS2R60, TAS2R7, TAS2R8, TAS2R9, TBC1D10C, TBC1D20, TBC1D5, TBC1D9B, TBCD, TBL2, TBXA2R, TBXAS1, TCIRG1, TCP11, TCTA, TCTN2,
TCTN3, TEC, TECPR1, TECR, TECRL, TECTA, TECTB, TEDDM1, TEK, TENM1, TENM2, TENM3, TENM4, TESC, TESPA1, TEX10, TEX101, TEX2, TEX261, TEX28, TEX28P1, TEX28P2, TEX29, TEX38, TF,
TFPI, TFR2, TFRC, TGFA, TGFB3, TGFBR1, TGFBR2, TGFBR3, TGFBR3L, TGM1, TGM2, TGM3, TGOLN2, TH, THBD, THBS1, THEM4, THSD1, THSD7A, THSD7B, THY1, TIAM1, TIE1, TIGIT, TIMD4,
TIMM10, TIMM17A, TIMM17B, TIMM21, TIMM22, TIMM23, TIMM23B, TIMM50, TIMM9, TIMMDC1, TIRAP, TJP1, TLCD1, TLCD2, TLCD3A, TLCD3B, TLCD4, TLCD5, TLN1, TLR1, TLR10, TLR2, TLR3, TLR4, TLR5,
TLR6, TLR7, TLR8, TLR9, TM2D1, TM2D2, TM2D3, TM4SF1, TM4SF18, TM4SF19, TM4SF20, TM4SF4, TM4SF5, TM6SF1, TM6SF2, TM7SF2, TM7SF3, TM9SF1, TM9SF2, TM9SF3, TM9SF4, TMBIM1, TMBIM4, TMBIM6, TMC1,
TMC2, TMC3, TMC4, TMC5, TMC6, TMC7, TMC8, TMCC1, TMCC2, TMCC3, TMCO1, TMCO2, TMCO4, TMCO5A, TMCO6, TMED1, TMED10, TMED2, TMED3, TMED4, TMED5, TMED6, TMED7, TMED8, TMED9,
TMEFF1, TMEFF2, TMEM100, TMEM101, TMEM102, TMEM105, TMEM106A, TMEM106B, TMEM106C, TMEM107, TMEM108, TMEM109, TMEM11, TMEM114, TMEM115, TMEM116, TMEM117, TMEM119, TMEM120B, TMEM121, TMEM123, TMEM125, TMEM126A, TMEM126B, TMEM127,
TMEM128, TMEM129, TMEM130, TMEM131, TMEM131L, TMEM132A, TMEM132B, TMEM132C, TMEM132D, TMEM132E, TMEM134, TMEM135, TMEM138, TMEM139, TMEM140, TMEM141, TMEM143, TMEM144, TMEM145, TMEM147, TMEM14A, TMEM14B, TMEM14C, TMEM14EP, TMEM150A,
TMEM150B, TMEM150C, TMEM151A, TMEM151B, TMEM154, TMEM156, TMEM158, TMEM160, TMEM161A, TMEM161B, TMEM163, TMEM164, TMEM165, TMEM167A, TMEM167B, TMEM168, TMEM169, TMEM17, TMEM170A, TMEM170B, TMEM171, TMEM174, TMEM175, TMEM176A, TMEM176B,
TMEM177, TMEM178A, TMEM178B, TMEM179, TMEM179B, TMEM18, TMEM181, TMEM182, TMEM183A, TMEM184A, TMEM184B, TMEM184C, TMEM185A, TMEM185B, TMEM186, TMEM187, TMEM190, TMEM192, TMEM196, TMEM198, TMEM200A, TMEM200B, TMEM200C, TMEM201, TMEM202,
TMEM203, TMEM204, TMEM205, TMEM207, TMEM208, TMEM209, TMEM210, TMEM212, TMEM213, TMEM214, TMEM215, TMEM216, TMEM217, TMEM218, TMEM219, TMEM220, TMEM221, TMEM222, TMEM223, TMEM225, TMEM229A, TMEM229B, TMEM230, TMEM231, TMEM232,
TMEM233, TMEM234, TMEM235, TMEM236, TMEM237, TMEM238, TMEM238L, TMEM239, TMEM240, TMEM242, TMEM243, TMEM244, TMEM245, TMEM247, TMEM248, TMEM25, TMEM250, TMEM252, TMEM253, TMEM254, TMEM255A, TMEM255B, TMEM256, TMEM258, TMEM259,
TMEM26, TMEM260, TMEM263, TMEM266, TMEM267, TMEM268, TMEM270, TMEM273, TMEM278, TMEM31, TMEM33, TMEM35A, TMEM35B, TMEM37, TMEM38A, TMEM38B, TMEM39A, TMEM39B, TMEM40, TMEM41A, TMEM41B, TMEM42, TMEM43, TMEM45A, TMEM45B,
TMEM47, TMEM50A, TMEM50B, TMEM51, TMEM52, TMEM52B, TMEM53, TMEM54, TMEM59, TMEM59L, TMEM60, TMEM61, TMEM62, TMEM63A, TMEM63B, TMEM63C, TMEM64, TMEM65, TMEM67, TMEM68, TMEM69, TMEM70, TMEM71, TMEM72, TMEM74,
TMEM74B, TMEM78, TMEM79, TMEM80, TMEM81, TMEM82, TMEM86A, TMEM86B, TMEM87A, TMEM87B, TMEM88, TMEM89, TMEM8B, TMEM9, TMEM91, TMEM92, TMEM94, TMEM95, TMEM97, TMEM98, TMEM9B, TMIE, TMIGD1, TMIGD2, TMPO,
TMPPE, TMPRSS11A, TMPRSS11B, TMPRSS11D, TMPRSS11E, TMPRSS11F, TMPRSS12, TMPRSS13, TMPRSS15, TMPRSS2, TMPRSS3, TMPRSS4, TMPRSS5, TMPRSS6, TMPRSS7, TMPRSS9, TMTC1, TMTC2, TMTC3, TMTC4, TMUB1, TMUB2, TMX1, TMX2, TMX3,
TMX4, TNF, TNFRSF10A, TNFRSF10B, TNFRSF10C, TNFRSF10D, TNFRSF11A, TNFRSF11B, TNFRSF12A, TNFRSF13B, TNFRSF13C, TNFRSF14, TNFRSF17, TNFRSF18, TNFRSF19, TNFRSF1A, TNFRSF1B, TNFRSF21, TNFRSF25, TNFRSF4, TNFRSF6B, TNFRSF8, TNFRSF9, TNFSF10, TNFSF11,
TNFSF12, TNFSF13B, TNFSF14, TNFSF15, TNFSF18, TNFSF4, TNFSF8, TNFSF9, TNIK, TNK1, TNK2, TNMD, TNR, TOLLIP, TOMM20, TOMM20L, TOMM22, TOMM34, TOMM40, TOMM40L, TOMM5, TOMM6, TOMM7, TOMM70, TOR1A,
TOR1AIP1, TOR1AIP2, TOR4A, TP53I11, TP53I13, TPBG, TPCN1, TPCN2, TPM1, TPO, TPR, TPRA1, TPSG1, TPST1, TPST2, TPTE, TPTE2, TRABD2A, TRABD2B, TRADD, TRAF2, TRAF3, TRAF3IP3, TRAF5, TRAF6,
TRAM1, TRAM1L1, TRAM2, TRAPPC10, TRARG1, TRAT1, TRDN, TREH, TREM1, TREM2, TREML1, TREML2, TREX1, TRHDE, TRHR, TRIM13, TRIM27, TRIM59, TRIP10, TRIP11, TRIQK, TRO, TRPA1, TRPC1, TRPC3,
TRPC4, TRPC5, TRPC6, TRPC7, TRPM1, TRPM2, TRPM3, TRPM4, TRPM5, TRPM6, TRPM7, TRPM8, TRPV1, TRPV2, TRPV3, TRPV4, TRPV5, TRPV6, TSBP1, TSG101, TSHR, TSNARE1, TSPAN1, TSPAN11, TSPAN12,
TSPAN13, TSPAN14, TSPAN15, TSPAN16, TSPAN17, TSPAN18, TSPAN19, TSPAN2, TSPAN3, TSPAN31, TSPAN32, TSPAN33, TSPAN4, TSPAN5, TSPAN6, TSPAN7, TSPAN8, TSPAN9, TSPEAR, TSPO, TSPO2, TTC8, TTC9, TTC9B, TTC9C,
TTYH1, TTYH2, TTYH3, TUSC3, TVP23A, TVP23B, TVP23C, TWF1, TXK, TXNDC11, TXNDC15, TYK2, TYR, TYRO3, TYROBP, TYRP1, UBAC2, UBAP1, UBAP1L, UBE2J1, UBE2J2, UBIAD1, UBQLN4, UBR3, UBR4,
UBXN1, UBXN4, UBXN7, UCHL1, UCP1, UCP2, UCP3, UFD1, UFL1, UGCG, UGT1A1, UGT1A10, UGT1A3, UGT1A4, UGT1A5, UGT1A6, UGT1A7, UGT1A8, UGT1A9, UGT2A1, UGT2A3, UGT2B10, UGT2B11, UGT2B15, UGT2B17,
UGT2B28, UGT2B4, UGT2B7, UGT3A1, UGT3A2, UGT8, ULBP1, ULBP2, ULBP3, ULK1, UMOD, UMODL1, UNC13A, UNC13C, UNC50, UNC5A, UNC5B, UNC5C, UNC5CL, UNC5D, UNC79, UNC80, UNC93A, UNC93B1, UPK1A,
UPK1B, UPK2, UPK3A, UPK3B, UPK3BL1, UQCC3, UQCC4, UQCC5, UQCR10, UQCR11, UQCRB, UQCRC1, UQCRC2, UQCRFS1, UQCRH, UQCRQ, USE1, USH2A, USP17L2, USP19, USP30, USP8, UST, UTRN, UTS2R,
UXS1, VAC14, VAMP1, VAMP2, VAMP3, VAMP4, VAMP5, VAMP7, VAMP8, VANGL1, VANGL2, VAPA, VAPB, VASN, VASP, VAT1, VCAM1, VCL, VCP, VDAC1, VDAC2, VDAC3, VEZT, VIPR1, VIPR2,
VKORC1, VKORC1L1, VLDLR, VMA12, VMA21, VMA22, VMP1, VN1R1, VN1R2, VN1R4, VNN1, VNN2, VNN3P, VOPP1, VPS13A, VPS13C, VPS13D, VPS16, VPS18, VPS25, VPS26A, VPS26B, VPS28, VPS29, VPS33A,
VPS35, VPS35L, VPS36, VPS37A, VPS37B, VPS37C, VPS37D, VPS39, VPS41, VPS45, VPS51, VRK2, VSIG1, VSIG10, VSIG10L, VSIG2, VSIG4, VSIG8, VSIR, VSTM1, VSTM2A, VSTM2B, VSTM4, VSTM5, VTCN1,
VTI1A, VTI1B, VTN, VWC2, VWC2L, WBP1L, WDFY3, WDFY4, WDR11, WDR45, WDR45B, WDR83OS, WDR93, WFS1, WIPI1, WIPI2, WLS, WNT3A, WSCD1, WSCD2, WWC1, XBP1, XCR1, XG, XK,
XKR3, XKR4, XKR6, XKR7, XKR8, XKR9, XKRX, XPNPEP2, XPO1, XPR1, XXYLT1, XYLT1, XYLT2, YES1, YI025, YIF1A, YIF1B, YIPF1, YIPF2, YIPF3, YIPF4, YIPF5, YIPF6, YIPF7, YKT6,
YME1L1, YU007, YWHAH-AS1, ZACN, ZAP70, ZBED8L, ZC3H12A, ZC4H2, ZDHHC1, ZDHHC11, ZDHHC11B, ZDHHC12, ZDHHC13, ZDHHC14, ZDHHC15, ZDHHC16, ZDHHC17, ZDHHC18, ZDHHC19, ZDHHC2, ZDHHC20, ZDHHC21, ZDHHC22, ZDHHC23, ZDHHC24,
ZDHHC3, ZDHHC4, ZDHHC5, ZDHHC6, ZDHHC7, ZDHHC8, ZDHHC9, ZFPL1, ZFYVE1, ZFYVE27, ZGRF1, ZMPSTE24, ZNF219, ZNRF2, ZNRF3, ZNRF4, ZP1, ZP2, ZP3, ZP4, ZPLD1, ZW10, ZYX

Set: Membrane part
